factor XIII deficiency
Xenopus laevis, Alliance of Genome Resources disease annotations

A blood coagulation disease that is characterized by easy bleeding, has symptom prolonged umbilical cord bleeding, epistaxis, bleeding of the gums, menorrhagia, recurrent miscarriages, abnormal scar formation and wound healing, and hemarthrosis, and has material basis in autosomal recessive inheritance of mutation of the F13A1 or F13B gene, which encodes Factor XIII, formally known as fibrin stabilizing factor.

Identifier: DOID:2211
Synonyms: F13B-RELATED CONDITION; Factor XIII Deficiencies; factor XIII deficiency disease; hereditary factor XIII deficiency disease; Laki-Lorand factor deficiency
Parent terms: is a autosomal recessive disease; is a hemorrhagic disease; is a Inherited Blood Coagulation Disease; is a Coagulation Protein Disorders
Evidence codes: IEA electronic annotation

Associated genes (5):
- f13a1.L (coagulation factor XIII, A1 polypeptide L homeolog): implicated via orthology, IEA based on F13A1 (Hsa)
- f13b.L (coagulation factor XIII B chain L homeolog): implicated via orthology, IEA based on F13B (Hsa)
- lman1.S (lectin, mannose binding 1 S homeolog): implicated via orthology, IEA based on LMAN1 (Hsa)
- lman1.L (lectin, mannose binding 1 L homeolog): implicated via orthology, IEA based on LMAN1 (Hsa)
- f13a1.S (coagulation factor XIII, A1 polypeptide S homeolog): implicated via orthology, IEA based on F13A1 (Hsa)
